methylammonium channel activity
Sus scrofa, Gene Ontology annotations

Enables the energy-independent facilitated diffusion of methylammonium through a transmembrane aqueous pore or channel. Methylammonium is CH3NH2.

Identifier: GO:0015264
Parent terms: is a methylammonium transmembrane transporter activity; is a channel activity
Aspect: molecular function
Evidence codes: IEA electronic annotation

Genes annotated directly (1):
- AQP8 (aquaporin 8): enables, IEA
